Organism: Homo sapiens
Source: Enrichr library Jensen DISEASES
Set type: genes associated with a disease
Resource: http://diseases.jensenlab.org/

Genes (27):
AR, SHBG, H6PD, CYP11A1, DENND1A, CYP19A1, WNT4, HSD3B1, GNRH1, NR3C1, CYP21A2, LEP, INSL3, POMC, HSD3B2, FEM1C, SULT2A1, CRP, INS, IGFBP1, PNN, CYP17A1, ACTL8, AMH, PRL,
ADIPOQ, IGF1

Gene list: Hyperandrogenism
